Gene set: MP:0009703 decreased birth body size
Species: Mus musculus
Database: Enrichr library MGI Mammalian Phenotype 2017
Set type: genes associated with a phenotype

Genes (112):
- Abhd5 (abhydrolase domain containing 5)
- Arhgef28 (Rho guanine nucleotide exchange factor 28)
- Baz1b (bromodomain adjacent to zinc finger domain, 1B)
- Bbs1 (Bardet-Biedl syndrome 1)
- Bbs2 (Bardet-Biedl syndrome 2)
- Bbs4 (Bardet-Biedl syndrome 4)
- Bbs7 (Bardet-Biedl syndrome 7)
- Bcl11b (B cell leukemia/lymphoma 11B)
- Bnc2 (basonuclin zinc finger protein 2)
- Casp9 (caspase 9)
- Chd2 (chromodomain helicase DNA binding protein 2)
- Chuk (conserved helix-loop-helix ubiquitous kinase)
- Clic4 (chloride intracellular channel 4)
- Cnot3 (CCR4-NOT transcription complex, subunit 3)
- Cyld (CYLD lysine 63 deubiquitinase)
- Dact1 (dishevelled-binding antagonist of beta-catenin 1)
- Dhcr7 (7-dehydrocholesterol reductase)
- Dhrs3 (dehydrogenase/reductase 3)
- Dmtf1 (cyclin D binding myb like transcription factor 1)
- Dnajb9 (DnaJ heat shock protein family (Hsp40) member B9)
- Dock1 (dedicator of cytokinesis 1)
- Dsg4 (desmoglein 4)
- Dym (dymeclin)
- Ehmt1 (euchromatic histone methyltransferase 1)
- Epas1 (endothelial PAS domain protein 1)
- Ercc1 (excision repair cross-complementing rodent repair deficiency, complementation group 1)
- Fat4 (FAT atypical cadherin 4)
- Fbxl12 (F-box and leucine-rich repeat protein 12)
- Fgf18 (fibroblast growth factor 18)
- Fgfr2 (fibroblast growth factor receptor 2)
- Fgfrl1 (fibroblast growth factor receptor-like 1)
- Foxj1 (forkhead box J1)
- Gba1 (glucosylceramidase beta 1)
- Glg1 (golgi apparatus protein 1)
- Gnas (GNAS complex locus)
- Hat1 (histone aminotransferase 1)
- Hba (hemoglobin alpha chain complex)
- Hbb (hemoglobin beta chain complex)
- Hdac2 (histone deacetylase 2)
- Hnrnpd (heterogeneous nuclear ribonucleoprotein D)
- Hoxb (homeobox B cluster)
- Hsd17b2 (hydroxysteroid (17-beta) dehydrogenase 2)
- Ift80 (intraflagellar transport 80)
- Igf2 (insulin-like growth factor 2)
- Ilf3 (interleukin enhancer binding factor 3)
- Ilk (integrin linked kinase)
- Irs2 (insulin receptor substrate 2)
- Jak1 (Janus kinase 1)
- Kcnj13 (potassium inwardly-rectifying channel, subfamily J, member 13)
- Kdm6a (lysine (K)-specific demethylase 6A)
- Kif1a (kinesin family member 1A)
- Kmt2a (lysine (K)-specific methyltransferase 2A)
- Llgl2 (LLGL2 scribble cell polarity complex component)
- Lrp6 (low density lipoprotein receptor-related protein 6)
- Mad2l2 (MAD2 mitotic arrest deficient-like 2)
- Mir127 (microRNA 127)
- Mnt (max binding protein)
- Mycbp2 (MYC binding protein 2, E3 ubiquitin protein ligase)
- Nabp2 (nucleic acid binding protein 2)
- Ncoa6 (nuclear receptor coactivator 6)
- Nek1 (NIMA (never in mitosis gene a)-related expressed kinase 1)
- Nes (nestin)
- Nipbl (NIPBL cohesin loading factor)
- Myc (Myc proto-oncogene, bHLH transcription factor)
- Opa3 (optic atrophy 3)
- Pappa (pregnancy-associated plasma protein A)
- Pax6 (paired box 6)
- Pax7 (paired box 7)
- Pdpk1 (3-phosphoinositide dependent protein kinase 1)
- Pds5a (PDS5 cohesin associated factor A)
- Pds5b (PDS5 cohesin associated factor B)
- Pex7 (peroxisomal biogenesis factor 7)
- Pfdn1 (prefoldin 1)
- Pik3cb (phosphatidylinositol-4,5-bisphosphate 3-kinase catalytic subunit beta)
- Pikfyve (phosphoinositide kinase, FYVE type zinc finger containing)
- Pkdcc (protein kinase domain containing, cytoplasmic)
- Pknox1 (Pbx/knotted 1 homeobox)
- Pomgnt2 (protein O-linked mannose beta 1,4-N-acetylglucosaminyltransferase 2)
- Ppp1r15b (protein phosphatase 1, regulatory subunit 15B)
- Ptp4a2 (protein tyrosine phosphatase 4a2)
- Pygo2 (pygopus 2)
- Rad23b (RAD23 homolog B, nucleotide excision repair protein)
- Rasa3 (RAS p21 protein activator 3)
- Rfx3 (regulatory factor X, 3 (influences HLA class II expression))
- Rnd3 (Rho family GTPase 3)
- Ror2 (receptor tyrosine kinase-like orphan receptor 2)
- Runx2 (runt related transcription factor 2)
- Ryr1 (ryanodine receptor 1, skeletal muscle)
- Shox2 (SHOX homeobox 2)
- Slc17a6 (solute carrier family 17 (sodium-dependent inorganic phosphate cotransporter), member 6)
- Slc18a2 (solute carrier family 18 (vesicular monoamine), member 2)
- Slc34a1 (solute carrier family 34 (sodium phosphate), member 1)
- Slc4a2 (solute carrier family 4 (anion exchanger), member 2)
- Slc4a4 (solute carrier family 4 (anion exchanger), member 4)
- Slc7a7 (solute carrier family 7 (cationic amino acid transporter, y+ system), member 7)
- Smad7 (SMAD family member 7)
- Smarcad1 (SNF2 related chromatin remodeling ATPase with DExD box 1)
- Snap29 (synaptosomal-associated protein 29)
- Sox17 (SRY (sex determining region Y)-box 17)
- Sp3 (trans-acting transcription factor 3)
- Stim1 (stromal interaction molecule 1)
- Stxbp3 (syntaxin binding protein 3)
- Syne1 (spectrin repeat containing, nuclear envelope 1)
- Tbx18 (T-box18)
- Tcf7l2 (transcription factor 7 like 2, T cell specific, HMG box)
- Tet1 (tet methylcytosine dioxygenase 1)
- Tex19.1 (testis expressed gene 19.1)
- THUMPD3-AS1
- Ubr4 (ubiquitin protein ligase E3 component n-recognin 4)
- Uros (uroporphyrinogen III synthase)
- Usf2 (upstream transcription factor 2)
- Yy1 (YY1 transcription factor)
